Disease: fibrosis of extraocular muscles, congenital, 2
Species: Homo sapiens
Database: GenCC gene-disease validity submissions
Identifier: MONDO:0011181

Genes (1):
- PHOX2A (paired like homeobox 2A): strong (autosomal recessive, Genomics England PanelApp); strong (autosomal recessive, Labcorp Genetics (formerly Invitae)) PMID:250366 PMID:9115735; strong (autosomal recessive, G2P) PMID:11600883 PMID:14597037; strong (autosomal recessive, PanelApp Australia) PMID:11600883 PMID:16815872
